Organism: Mus musculus
Source: miEAA, miRTarBase mature

microRNAs (4):
- mmu-miR-124-3p
- mmu-miR-24-3p
- mmu-miR-19b-3p
- mmu-miR-301b-3p

microRNA set: Dpp6
